Set: Lymph node_CT1_Centroblast
Species: Homo sapiens
Database: Harmonizome dataset HuBMAP ASCT+B Augmented with RNA-seq Coexpression
Set type: cell type
Association: gene-cell type associations from curated genetic association studies
Measurement: association by various assays and literature curation

Genes (11):
MME, BCL6, MS4A1, AICDA, CD38, CD19, LMO2, BCL2, CXCR4, KRT20, CD27
